CDKL4 (cyclin dependent kinase like 4)
Homo sapiens, KEA3, BioGRID 2021 library

Content: binding partners from BioGRID

Interacting proteins (12):
CDKL1 DNMT1 FKBP5 HSP90AA1 HSP90AA5P HSP90AB1 HSP90AB3P HSP90AB4P MYO18A POTEI RHOU ZNF703
